Organism: Homo sapiens
Source: Harmonizome dataset HMDB Metabolites of Enzymes
Set type: metabolite
Association: protein-metabolite associations by manual literature curation
Measurement: association by literature curation

Genes (34):
- APOA1 (apolipoprotein A1)
- APOA4 (apolipoprotein A4)
- APOA5 (apolipoprotein A5)
- APOB (apolipoprotein B)
- APOC3 (apolipoprotein C3)
- APOE (apolipoprotein E)
- CD36 (CD36 molecule (CD36 blood group))
- CEL (carboxyl ester lipase)
- CES1 (carboxylesterase 1)
- CETP (cholesteryl ester transfer protein)
- CPT1A (carnitine palmitoyltransferase 1A)
- CPT1B (carnitine palmitoyltransferase 1B)
- CPT2 (carnitine palmitoyltransferase 2)
- DGAT1 (diacylglycerol O-acyltransferase 1)
- DGAT2 (diacylglycerol O-acyltransferase 2)
- LIPA (lipase A, lysosomal acid type)
- LIPC (lipase C, hepatic type)
- LIPE (lipase E, hormone sensitive type)
- LIPF (lipase F, gastric type)
- LIPG (lipase G, endothelial type)
- LPL (lipoprotein lipase)
- MGLL (monoglyceride lipase)
- MOGAT1 (monoacylglycerol O-acyltransferase 1)
- MOGAT2 (monoacylglycerol O-acyltransferase 2)
- MOGAT3 (monoacylglycerol O-acyltransferase 3)
- MTTP (microsomal triglyceride transfer protein)
- P4HB (prolyl 4-hydroxylase subunit beta)
- PLB1 (phospholipase B1)
- PNLIP (pancreatic lipase)
- PNLIPRP1 (pancreatic lipase related protein 1)
- PNLIPRP2 (pancreatic lipase related protein 2 (gene/pseudogene))
- PNPLA3 (patatin like domain 3, 1-acylglycerol-3-phosphate O-acyltransferase)
- PNPLA4 (patatin like domain 4, phospholipase and triacylglycerol lipase)
- SLC27A1 (solute carrier family 27 member 1)

Set: TG(18:3(9Z,12Z,15Z)/22:0/18:4(6Z,9Z,12Z,15Z))
Link: http://www.hmdb.ca/metabolites/HMDB55184
